# axonogenesis (GO:0007409)

Organism: Mus musculus
Source: miEAA, GO Annotations indirect mature

microRNAs (177):
mmu-miR-200b-3p, mmu-miR-466o-3p, mmu-miR-3069-5p, mmu-miR-16-5p, mmu-miR-346-5p, mmu-miR-338-3p, mmu-miR-761, mmu-miR-129-2-3p, mmu-let-7b-5p, mmu-miR-143-5p, mmu-miR-709, mmu-miR-146a-3p, mmu-miR-703, mmu-miR-804, mmu-miR-1967, mmu-miR-1894-3p, mmu-miR-298-5p, mmu-miR-3086-3p, mmu-miR-466k, mmu-miR-205-5p, mmu-miR-758-3p, mmu-miR-15a-5p, mmu-miR-17-5p, mmu-miR-449a-5p, mmu-miR-3102-3p,
mmu-miR-410-3p, mmu-miR-302a-3p, mmu-miR-3964, mmu-miR-27a-3p, mmu-miR-124-3p, mmu-miR-466p-5p, mmu-miR-223-3p, mmu-miR-3076-3p, mmu-miR-669f-3p, mmu-miR-128-3p, mmu-miR-344-3p, mmu-miR-185-5p, mmu-miR-296-3p, mmu-miR-1187, mmu-miR-295-3p, mmu-miR-1199-5p, mmu-miR-324-3p, mmu-miR-210-3p, mmu-miR-3473a, mmu-miR-200a-3p, mmu-miR-668-3p, mmu-miR-294-3p, mmu-miR-9-5p, mmu-miR-150-5p, mmu-miR-466i-5p,
mmu-miR-665-3p, mmu-miR-7a-5p, mmu-miR-369-3p, mmu-miR-1931, mmu-miR-34c-5p, mmu-miR-155-5p, mmu-miR-1195, mmu-miR-5101, mmu-miR-106a-5p, mmu-miR-412-3p, mmu-miR-340-5p, mmu-miR-743a-3p, mmu-miR-200c-3p, mmu-miR-3098-3p, mmu-miR-362-5p, mmu-miR-882, mmu-miR-15b-5p, mmu-miR-693-5p, mmu-miR-503-5p, mmu-miR-5113, mmu-miR-34a-5p, mmu-miR-146b-5p, mmu-miR-146a-5p, mmu-miR-380-3p, mmu-miR-365-3p,
mmu-miR-1896, mmu-miR-692, mmu-miR-3064-5p, mmu-miR-467f, mmu-miR-195a-5p, mmu-miR-124-5p, mmu-miR-302d-3p, mmu-miR-135a-5p, mmu-miR-429-3p, mmu-miR-3961, mmu-miR-181b-5p, mmu-miR-297a-5p, mmu-miR-1a-3p, mmu-miR-322-5p, mmu-miR-214-3p, mmu-miR-743b-3p, mmu-miR-331-3p, mmu-miR-5127, mmu-miR-187-3p, mmu-miR-344e-3p, mmu-miR-105, mmu-miR-133a-3p, mmu-miR-494-3p, mmu-miR-466n-5p, mmu-miR-34a-3p,
mmu-miR-3087-3p, mmu-miR-466q, mmu-miR-669c-3p, mmu-miR-362-3p, mmu-miR-3058-5p, mmu-miR-27a-5p, mmu-miR-149-5p, mmu-miR-706, mmu-miR-539-5p, mmu-miR-34b-5p, mmu-miR-294-5p, mmu-miR-132-3p, mmu-miR-291a-3p, mmu-miR-3473d, mmu-miR-181a-5p, mmu-miR-3093-5p, mmu-miR-7b-5p, mmu-miR-683, mmu-miR-139-5p, mmu-miR-301b-3p, mmu-miR-3475-3p, mmu-miR-511-5p, mmu-miR-669d-5p, mmu-miR-125a-3p, mmu-miR-532-3p,
mmu-miR-129-5p, mmu-miR-302b-3p, mmu-miR-204-5p, mmu-miR-19b-3p, mmu-miR-881-3p, mmu-miR-452-5p, mmu-miR-3064-3p, mmu-miR-466m-3p, mmu-miR-3065-5p, mmu-miR-3085-3p, mmu-miR-674-5p, mmu-miR-335-3p, mmu-miR-26a-5p, mmu-miR-1907, mmu-miR-3089-5p, mmu-miR-681, mmu-miR-141-3p, mmu-miR-3971, mmu-miR-374b-5p, mmu-miR-3105-3p, mmu-miR-10a-3p, mmu-miR-497a-5p, mmu-miR-184-3p, mmu-miR-23a-3p, mmu-miR-466f-3p,
mmu-miR-136-5p, mmu-miR-327, mmu-miR-329-3p, mmu-miR-466d-5p, mmu-miR-466a-5p, mmu-miR-134-5p, mmu-miR-495-3p, mmu-miR-30e-5p, mmu-miR-450b-5p, mmu-miR-466e-5p, mmu-miR-1927, mmu-miR-20a-5p, mmu-miR-1904, mmu-miR-344d-3p, mmu-miR-183-5p, mmu-miR-295-5p, mmu-miR-532-5p, mmu-miR-541-5p, mmu-miR-344f-3p, mmu-miR-5134-5p, mmu-miR-129-1-3p, mmu-miR-466l-3p, mmu-miR-1983, mmu-miR-466l-5p, mmu-miR-425-5p,
mmu-miR-24-3p, mmu-miR-1192
